progressive familial intrahepatic cholestasis 5
Rattus norvegicus, Rat Genome Database disease ontology annotations

A progressive familial intrahepatic cholestasis characterized by autosomal recessive inheritance of intralobular cholestasis with onset in the neonatal period that has material basis in mutation in the NR1H4 gene on chromosome 12q.

Identifier: DOID:0070225
Synonyms: NR1H4 deficiency; NR1H4-RELATED CONDITION; PFIC5
Parent terms: is a autosomal recessive disease; is a progressive familial intrahepatic cholestasis
Evidence codes: ISO sequence orthology

Genes annotated directly (1):
- Nr1h4 (nuclear receptor subfamily 1, group H, member 4): ISO from OMIM; ISO from ClinVar PMID:11030617
